microRNA set: GO0008625 extrinsic apoptotic signaling pathway via death domain receptors
Species: Rattus norvegicus
Database: miEAA, miRWalk GO mature

microRNAs (1):
rno-miR-21-5p
